Organism: Pseudomonas aeruginosa PAO1
Source: Gene Ontology annotations
Aspect: biological process
Evidence codes: IBA biological aspect of ancestor

Genes annotated directly (1):
- PA0935 (nucleoside triphosphate pyrophosphohydrolase): involved in, IBA

GO term: dTTP catabolic process
The chemical reactions and pathways resulting in the breakdown of dTTP, deoxyribosylthymine triphosphate.
Identifier: GO:0046076
Synonyms: dTTP breakdown; dTTP catabolism; dTTP degradation
Parent terms: is a deoxyribonucleoside triphosphate catabolic process; is a pyrimidine deoxyribonucleoside triphosphate catabolic process; is a pyrimidine deoxyribonucleotide catabolic process; is a dTTP metabolic process
